Gene set: Bhlha15
Organism: Mus musculus (genes given as human orthologs)
Source: Harmonizome dataset JASPAR Predicted Mouse Transcription Factor Targets 2025
Set type: transcription factor
Association: target gene-transcription factor associations predicted using known transcription factor binding site motifs
Measurement: association by computational motif search
basic helix-loop-helix family, member a15.  (NCBI Entrez Gene Database, 168620)
Link: https://ncbi.nlm.nih.gov/gene/17341

Genes (2500):
KRTAP4-5 SYCP3 KRTAP4-3 VN1R5 PRAMEF7 KRTAP4-1 KRTAP5-2 KRTAP10-11 ZNF34 KLK1 PRL FBXW12 KRTAP5-11 DEFA6 LY6S OR5P2 ZNF429 MRGPRX1 SERPINA3 SPOP RBMY1D OAS1 GBP6 OR5B3 KRTAP4-12
OR4C15 OR8K3 FAM9B CDC5L ALYREF APOL3 CD300LF OR2AG2 CLDN34 KRTAP13-3 GZMB LILRB5 MSANTD5 LOC107987479 H2AL3 OR2T5 SSX4B TRIM5 OR5AN1 CCL21 KRTAP29-1 LEFTY1 PRSS2 GSDMC IFT70B
CD209 MAGEA10 CWC22 SERPINB9 RNASE3 NLRP4 CYP3A5 ANG KRT33A SPIN2B RDH16 ASDURF OR2AK2 CD200R1 CYP4F12 SERPINB1 AOC1 SLFN12L OR7E24 SLC6A20 IFNA7 OR4E1 OR10A3 UNC93A ZNF845
C4A SEMG2 CYP4F8 ACOT1 HAVCR1 ZNF775 KLRB1 TCL1B OR7A17 S100A9 CTAG1B HSD3B1 NNT RAB18 FPR2 RTL8C ALPP POTEA CLEC2D CXCL3 GSTM1 EIF1AY OR2H1 OR4B1 SERPINA1
KLK15 IL17F GSTP1 DDX59-AS1 H2BC13 MFAP1 VDAC2 SH2D3C IL11RA IDI2 LTBP3 CLCNKA OR14C36 TAAR8 CES2 SMIM44 GALNT18 SPOCK2 ZNF780A TMT1A UGT1A7 ORM2 TPSG1 OR8G5 TPGS1
DHRS7 GCNT7 ZNF233 OR7G1 YWHAZ COLEC11 SGK3 IFNL2 PLCB3 PVALB MS4A6A ZNF724 CACNA2D4 SLCO1A2 BUB1B-PAK6 CRTAC1 GJC2 OR4A16 PNKD OR10G3 IRGM SLC24A4 MAGEB6 CYP2A7 KRTAP16-1
HAMP SH2D6 PCDHA4 CHGA LRRC55 CDPF1 IL1R2 PRAF2 DEAF1 FAM111A TMEM80 NPR2 OR6B3 SARDH DYNLT1 GREP1 KANK4 NLRP9 ZCCHC12 OR8B12 ERVFRD-1 PLSCR1 HAUS5 MUC20 AK1
ADAMTSL2 IFIT3 CCL27 HMGB3 C2CD4C TAS1R1 FUNDC2 AKR1B10 MNDA MX1 SLC48A1 C1QTNF1 TACR1 TP53RK PSAT1 SIRPB1 SULT2A1 SLC25A15 TCEAL6 KLRC1 EXOSC9 ENTPD4 NAT8 TARP PXDN
PYCR1 SLITRK6 TNIP2 RAMP2 S100A2 CDC34 DSG1 ADAMTS4 TMEM204 OR11H4 GLYCTK CYP4F2 OR4C45 PRPSAP1 ERICH4 TAS2R14 PLPP7 SOAT2 CBR1 STK25 NPY5R CALHM1 CABP4 CBFA2T3 CCL8
SERPINB6 ASB18 IFFO2 AHCY KRTAP1-4 CCRL2 SLC38A1 MYBPC1 GAL3ST3 TRIM61 DDX18 KCNG4 NWD1 TMED3 FGFR3 PABPN1L GALP PNLIPRP1 ADAMDEC1 KLHDC7A SCT CD300C ITGAE BHLHA15 TTC22
SLCO2B1 ADAMTSL1 NFAM1 GOLT1A OR5T2 NAP1L5 TRIM60 ALDH3B2 FSHB BSPRY PHLDB3 SCIMP LGALS12 ZNF483 LYPD8 CLEC4M STK4 MST1R ERICH5 GSDMA SLC44A4 MYH3 HECA ZNF319 MYADML2
OR7G2 PTPRA CELA3A NDUFB11 SELENBP1 SPINT4 SOD3 ARTN RNF222 UBQLNL HEMGN FCRLA CDK2AP1 DNMT3L NANOS1 KCTD11 GALK1 TTPAL MYOM3 TCF20 MMEL1 DNAH7 RP1L1 TGM1 OR4X2
SLC2A7 EPX FCGR2C TUBB LHFPL1 LEP PAPPA2 GGT5 CXADR HNF1A SPTBN5 KRT32 REP15 P2RY2 HSD17B14 RNF112 PRPH2 NPHS2 MYCN HRNR OR4D2 ADAM20 CPNE2 HBQ1 NLRP1
PODNL1 FBLIM1 ACTG2 RNF185 OR5H15 FAM236B OVOL3 KRT6C FILIP1L PGLS SGO2 MAPRE2 KRT80 EIF4A3 NPS H4C15 CCN6 B3GALT4 MUC16 PDZD2 ARHGEF37 IFIT1B CCER2 DHRS4L2 OR52R1
NKPD1 SMIM5 AGTR1 SRY MPRIP WDR20 OXSM ENG MAP3K12 CST8 DNMT3B HDAC11 PRICKLE1 EIF3D CMKLR1 TEX51 TIMP4 LZTS1 HRC ACACB OR2T6 ANGPT4 KIAA2012 SPDYE21 STMN4
BORCS5 ELOF1 GNPDA1 HES3 TNNI3 ERLN MYL3 SYTL1 FUT1 PM20D1 GBGT1 POU3F1 TM4SF5 CLEC11A SPATA3 TBC1D9B STXBP5L KRT79 SYT15 GLYAT AMN FFAR2 METAP2 ANGPTL2 SERPINA9
ITGA10 TLR9 NGEF PLA2G2F KPNA2 ZKSCAN4 NPHS1 CDCA8 FAM135B BTBD17 DMTF1 MISP3 SLC22A9 OR5D14 MRI1 HSPB7 HSPB2 SLC60A1 ADRB3 FCER1A IGFBP1 NRK DPCD SMIM13 NGLY1
HNRNPL SMG9 CXXC5 BCLAF3 CACNA1E RETNLB BICC1 DSPP RAB7B ERCC5 FAM89B ZNF212 NOTO APOD EDARADD ITGA2B SMAD5 JAK3 MRPL30 OR10AD1 KBTBD11 CALY CXXC1 TSBP1 PDZRN4
NUMBL PCNX4 CAPN8 OMP CLEC4C CADPS2 G0S2 TNFRSF10D BCL11B MICAL1 RARRES2 TAS1R3 CYP2J2 CTXN3 TRIM26 MYH9 SPG11 GALNTL6 SLC5A12 POU5F2 CES1 NCKAP5 SRP54 MUSK MYOZ1
GPRIN1 COX5B TCP10L FZD6 PHF11 MINDY4 DPT PCMTD1 UCHL3 TSGA10IP CDHR5 FAM124B OR1I1 HAPLN4 ANKRD37 KCNA5 DOK6 GNA15 GDF15 HRK FGF22 FBXL22 CDC25B CMTM5 SENP2
LYPLA2 CKS1B PLIN5 CEBPD FAM13C WDFY4 MARCHF4 TMEM18 NUTF2 KLHL1 LGALS3 PARVA INPP5J SYNPR BUD13 UNC13C LRRC14B NIPAL2 CD160 KANK2 DMRTB1 SLC22A13 WFIKKN1 LHFPL3 AREG
CALML3 CNRIP1 KRT35 SPATA31H1 ZNF892 SLC38A8 TNFRSF1A CFAP107 LRRC43 PPP1R2B APBB2 ANKRD2 ATP4A PPBP SC5D CHRFAM7A CIB3 R3HDML SIPA1 EIF4EBP3 CES3 RHBDL1 NLRP2 PRLH MADCAM1
LEO1 NPPB PRAG1 ALKBH5 GPC1 MMP9 PCYOX1 FASN CCDC192 LMNB2 XTBD1 DIDO1 DDX39A CERS1 OR2AP1 C1R SMIM40 PRKAR1A RAET1E LRRC25 GNAT3 BPIFA3 TMEM214 GNE DSC3
NR4A3 TPD52L2 EFCAB8 RDH5 OR2A14 SYNC SRMS OR4C5 PYGM NATD1 RNASEH2A PLXNB3 SLC5A11 LPIN1 CALHM2 MUC6 NAA30 SLC22A2 SSC5D TMEM45A WFIKKN2 OR5AP2 PCK1 EDDM3B SLC19A1
ACADSB TUBGCP5 H2AC4 ARHGAP44 ABHD16B SERPINB3 CALCB SNAI2 LDHD SPO11 ACY3 RPE65 CPA1 ACOX3 CENPE FSCB IKZF5 HERC6 AMT TBC1D30 SMIM29 HJV TRIM39 TIGD3 SMARCA2
POLD1 TMIE ITGB1BP2 HDAC9 ANXA9 BUB1B RPS6KA5 POLR2K ARMC3 THOC2 LZTS2 ERH PTH1R GLT6D1 PKP3 CLIC5 ARMC5 CARHSP1 BHMT TBCC CBY3 HMMR NUDCD2 TM4SF1 TP73
STAC3 MYMK SERPINA6 MLPH PCDHB5 TCF7L2 RSPH6A STARD13 GET3 NOSTRIN RIPOR3 IDH3A ERLIN2 MRO CHUK EXOC3L1 LMOD1 RNF133 PIGQ PARP12 TCTN3 B4GALNT2 ANKRD33 ZBED3 TRIML1
GSTA5 ESCO1 KCNK16 MMP16 PLN DAW1 DLC1 ARHGEF28 RNF166 SRPK3 CIRBP MAGI3 RBM24 KRT5 GPR20 CREB3L3 ZNF580 ABCB6 SLC25A52 NUDT16 NSG2 ASAH1 TMEM94 TBC1D8 GPR179
ARPC5L SHPRH PRKD2 TGM5 OR4F17 TECRL ANKRD53 HACE1 GPAM MOCOS MYOM2 PRODH2 TSSK3 EVI5 KISS1 LFNG MTNR1B ADAM21 GSN NKAIN1 TGIF2LY SPACA4 FERMT1 SH2D4B KLHDC8B
DLL3 EBF2 HOXB8 POLL DEPP1 SLC27A3 CNBD2 PGM2L1 CIMIP2A ANKRD61 IDI1 ENO1 TLE7 ADCK1 NPPC PBXIP1 PLLP PTHLH TELO2 PTCRA CCR1 ZNF648 CHRNA5 CDK15 PDHA2
HMGA1 WDR76 LMNTD1 AAR2 RAPGEF3 ZBTB12 GARIN2 RNF186 STK16 GLB1L CDK20 TMEM39B TMEM215 ZNF354B KLHDC8A RIOK3 GPR52 CRAT AMER2 ZNF582 BTN3A1 CDH23 KCNE3 ABCC10 STK36
RNF25 GZMA LGALS1 MICA SDR42E1 ZC3H12D RFFL LOC107985101 TGM3 NINJ2 RRP15 CD86 MYO18B PKD1L3 SLC37A2 TMEM176B VWA5A OR8S1 CRACR2B MRPL40 PDLIM2 TSPAN32 RAET1G CLPP GRAMD1B
FAM167A UXS1 GPR119 UNC80 SERPINE1 DCAF12L2 GCNT1 NEURL1 LIF RRAD TENT5B TMPRSS4 CYP11A1 STBD1 TRPT1 NUDT22 EDNRB HUS1B ARPC1B MED17 LOC102724652 SLC16A12 GYS2 EVA1C ADAM33
NIPAL1 LCP2 RPL35 FNDC8 TCN2 CCDC9B PRSS8 PRSS23 BSND MRPL1 NPEPL1 FAM163B MRGPRE SEC16B PPP3R2 AQP12B INHA BIRC5 DEFB130B DZIP1 GDNF NTN5 ANKDD1A MMP8 OR6C68
AMDHD2 TAF6L OSBP2 FAIM MMP1 ARL6IP4 ZNF395 NXPH3 COPS3 CCDC91 CSF2RB MGP ASB9 C1S DMAP1 GABRR2 KHNYN GAB2 GRHL3 LHFPL6 RFESD PITPNM1 DCHS2 NT5C2 MXI1
OR10A2 ZBP1 PSMB11 GPR135 CD4 ECHDC3 KNCN DUOXA1 FZD4 FBXO34 TRUB2 MTURN ABCB9 OR10Q1 CACUL1 MRGBP P2RX6 XPNPEP2 VPS72 SPRYD4 PREB RIPPLY1 STK32A ACTL6A VKORC1
TRAPPC10 PROC STAP2 KSR1 CAMK2G TBC1D5 FOXP3 DCAF5 RPL15 SLCO2A1 POMC XPNPEP1 ADAMTS18 UGT3A2 SLC44A5 TUT1 SCARA3 ADAD2 TRIM42 PGAM2 CEACAM21 CLCN1 COL1A1 OSBPL7 BCL2L12
AKTIP TMEM9 XKR4 DDN CIBAR2 RABAC1 ZNF260 SPNS1 PABIR2 SLC15A1 ZC3HAV1L EPS8L2 ALDH3A1 TMEM119 SEZ6 IGFALS GRPR KY NECTIN4 TRIM50 USP19 MRPL17 MEA1 CLDN9 CYP4F3
FITM1 EOGT ACP7 ATXN7L2 ZNF341 SLFN11 OTOS ZP2 DHRS9 CD55 FKBP1C AADACL4 JAKMIP2 LRRC52 TTC38 KCTD3 TMEM200C WWC2 UFL1 MBOAT2 ACSM2B TFB1M ADRA2A OBSCN IFT88
MRPL16 CCT5 ATP2C1 SLC39A5 ABO ARMCX5-GPRASP2 HNF1B PTPRH OR8K5 TAS2R10 PGAP6 MBNL2 LRRC3C SLC9A4 NKG7 STYX SNCAIP SLC6A3 UROC1 LAMC2 GNL3L DNPEP ADD2 IL31 DNAJC5
KLHL34 NAALADL1 CYTH4 NLE1 SAXO1 ADAMTS2 LIN28A SLC2A10 DDR1 TESC ARMH2 GNG3 SLC39A2 SLC26A6 PRR14 HAUS7 RPIA RNASEH2B GPCPD1 CLDN2 TBPL2 HGH1 SEMA6B LOC112694756 KCNQ1
CNTROB TMEM121 ARHGAP45 TEDDM1 CD48 FPGS USP43 DRC4 KCNMB3 VCPKMT SHMT2 CRYBB3 MBD4 CNN3 YME1L1 MIGA2 SHANK2 XPO4 REC114 FCMR DHX58 KCNK13 F7 AHI1 BGLAP
PPP2R2C DMWD ARHGAP32 ZNF830 RNF5 BPIFB6 COBL CSNK2A2 ISOC2 LGI1 RHOH TRIM56 TMEM129 ATP2B4 BCR OR4C12 C5 POU6F2 SEC61G TAFA4 PDZK1 KLHL30 GBP5 GPR149 DMPK
NEURL2 HOMER2 DLEU7 HECW2 MCTP2 PKIA KREMEN2 INSL5 OXTR SPATA46 MRPL14 KCNH8 NLRC3 ENDOV DAGLA CFB MDGA1 RD3 ZBTB32 FASTKD1 KIAA0513 KCNA10 RHOC NANOS2 GPR68
CCL2 FAM120B ARFGAP3 OPRM1 OR5D18 CYP19A1 TNNT1 PLPPR3 CSTA DBNDD2 FUT7 AIFM2 MTHFD2L IL36R VPS33A CALML5 AWAT2 CD300LB INKA1 MEAK7 NAGK TH POLR1H OR2AJ1 BHLHA9
PEPD NFE2L3 ABCC6 RHBG LRRC8C CCN5 CNGB1 KCNJ2 EMP1 FOSL1 AGTRAP BTLA ZNF205 AMH TSPAN10 WFS1 PORCN CAMTA2 HTR3A NUDT18 CFC1B PARP10 EVX2 IL2RG MEST
PIK3R6 SCD SPINK4 ADGRG1 SPDEF IMPDH2 NKX2-6 CDKL1 SEMA3A TSPAN9 MYL12B MAPKAPK3 NME8 SGPL1 DYNLRB2 SYNRG RAB34 CTNS COPZ1 FDFT1 TMEM255A EFHC2 CCIN FBP1 SLF2
SAMD7 GPR21 CAPN3 ARL6IP5 CNOT3 CLCA4 GNPNAT1 CNTN1 NID2 ZNF688 DNAH3 IKZF2 CNKSR3 PRELID1 PNPLA7 ACSF3 SIX5 TFAP2C ARHGEF16 RBM20 NALCN TMEM200A SENP5 RASGRF2 VAT1
IL5 LY96 UBXN10 ATF3 CD27 ZNF2 WHRN SIGLEC15 VPS33B STAT3 DOK5 SPINK7 NDC1 DTD1 TMEM216 GALNT6 CD99L2 WDR4 DPH1 AGBL3 PEBP1 TAAR9 OR52E6 RUFY1 TBX4
TIMM17A CTRB1 TSC22D4 TUBB4A CHRNA1 NEUROD4 ROBO4 OR3A1 MEOX1 CNFN RINL STK24 SMIM7 PLIN1 DIS3L2 SPIB WNT10A STEAP4 ZNF202 AUP1 NAPRT DGKA UQCC3 ALS2CL PRCD
RHOD SLC25A24 TMTC4 MUSTN1 PRPF40B FBXO40 NECTIN1 HGD FAM186A NPM3 TALDO1 RAB23 CCDC17 MIPEP DNASE1L3 ENDOU ATP8A2 TMEM205 IP6K3 DOCK6 MKS1 ATG4A CA3 AANAT PLA2G2D
STON2 CORT TECPR2 CINP KRT36 TGFB1 NRCAM SCN3B TMOD3 SRRM3 CRYM ABHD3 NINJ1 STRADA CLDN20 VASH2 NUDT19 OTUD3 DPEP3 NCOA1 RPUSD4 SIRAL1 KAT6A TEPSIN NDUFAF8
MPP2 TPM2 SPAG11A CRNN DNER CHAC1 PDIA2 PZP RPS6KB1 PARVG GATM FAM229A RAB33A FAM3D GCAT MYLK RUSF1 GRPEL1 TFAP4 DRG2 BMF FAM110A DEFB132 NTS VPS51
SLC34A3 ARMCX1 CD180 PTPMT1 MTFR1 CLEC14A NPRL2 TNFRSF1B AAMDC LHX4 ZMYND10 ST8SIA2 HCAR1 PDZRN3 REG1A C1QC MUC3B GYG1 PKD2L2 SLC10A4 FOXJ3 OVGP1 CUZD1 SLC4A1 FAXDC2
CHDH IL17RB GRAMD1A CEACAM20 CS BRWD1 SHFL ZNF280B ARHGAP39 HEYL CLEC12A PLBD1 TREM1 IL33R PKHD1L1 CSGALNACT1 RTP3 NAGLU PNMA3 BTN1A1 NFYC SLC25A21 HARS1 TBC1D24 CTU2
MEIS1 OVCH2 MYOC GOLGA7B GNAT1 CLCN4 RADX KRTAP24-1 PYCARD ERFE DENND6A DCLRE1C ELOVL1 BBC3 SNX12 TTC9 SREK1IP1 PLPP6 SBK1 RSPH3 BRF2 ITGA1 DUSP21 KCNMA1 GIMAP5
UNC13D SERPINF2 RNF7 TNIP1 MAP6D1 KCNQ4 RBMS2 BCL7C PRKAG3 APBA1 PDCL3 FGF16 ADORA2B NAT9 SCFD2 AKNAD1 MOG SCRIB SH3BGRL SLC9A7 MON2 GPR162 ADAMTS13 PNMA8A AJM1
VSX2 GSDME HAGH EVA1A LETMD1 CAPN13 SCART1 RCAN3 DCTN5 PALB2 KCNK6 LGALSL PEDS1 CCDC170 MGST3 CAV3 TDRD6 SGTB NLN ZC2HC1B CTRL FLRT3 MC3R RPUSD3 ASTL
DNAJC1 IL4R IFNE MCUB NUDT11 PGRMC2 CHRM5 UBE2D1 POF1B UTP14C GBP2 MMP28 ANKLE1 B3GNT9 RNASE13 ZNF740 MYLK4 CYP17A1 RNF103 MCEMP1 CD82 IQCB1 MLXIPL CLRN1 BDKRB1
COLEC10 TFPI TAPBPL PAGR1 TNFSF10 RSPO2 NLRP6 TTC1 TMPRSS9 DEGS1 SLC16A5 RDH8 LRRD1 KCNMB1 COLGALT2 TNFRSF13C SLC25A2 VWC2L DNHD1 PCSK2 OR2A1 KCNK9 INPP5A RGS2 USP25
SH3GL3 TERB1 GMPPB PRELID3B KIZ EME2 MRPS34 SCEL IDH2 SHISA5 KCNAB3 SULT4A1 CD2AP FBL GOT2 CRACR2A TADA2B PITX3 ZNF217 LTB4R2 ZBTB18 VPS16 SOS1 OBSL1 AK3
SCO2 LRRC17 PPCDC PSTK SLC49A3 PTGES3L DPPA2 CENPT CTNNA2 C8B MACROD1 UCP3 METRNL MDFI RIPK2 ERAL1 CFAP20DC ZP4 UBA2 GNS LRRTM3 NIBAN3 SGCA CAPZA3 GFRA4
POLR3K CRISP3 GHDC OSER1 ADAM18 IL31RA NAA60 B3GNT4 ALPK3 TLDC2 KLHL25 MMP25 OR1J1 TUBGCP2 CCDC89 HEXIM1 ACTR10 TRIM63 TMEM182 CCL28 AADAT KCNC2 HABP2 FAM151A ANKRD66
RAB26 ANKRD44 OR4C6 HID1 HBS1L NKX2-3 CBLN3 KHDC1L TMEM98 CDH17 ITGB1 SPSB4 SNED1 GARIN3 PRRT1B SNAP29 PNMA8B GCDH NPSR1 MOSPD1 SLC35E4 PIDD1 PSPN SKIL SCAND1
PTK6 SLC6A17 ARHGEF10L GJB2 TRIM6-TRIM34 LRRC38 DSG2 CLDN4 DTNA ZNF469 ATMIN DCUN1D1 RAMAC OR56B2 ARL8A ZSWIM9 PRSS37 GOLPH3L DYTN NFKB2 CMYA5 PPM1A LMTK1 ELMOD2 NANOS3
LDAF1 FGG RBAK-RBAKDN CECR2 SYCE1L IGF1 PDLIM3 ANKRD22 HS3ST1 EHHADH SLC25A29 SLC25A47 TNFSF8 ADH7 SECTM1 PLEKHA1 TMEM135 OR8A1 PCGF1 OR5B12 UBTFL1 TEX50 PGPEP1L DEFB121 LAX1
DNAJC22 LCN9 ACAD11 ZBTB38 RHBDF1 GPX4 VPS13C GJA8 SARS1 KIF19 ANKS4B SLC5A5 GFY CDC16 FAM50B PABPC4 OR10H2 PRKAR2A HOXC8 AK8 SPTSSB ATP1A3 NPPA MGST2 HLA-DRA
DNASE1 EXOSC4 FERMT3 KATNB1 UBE2J2 DUSP28 KCNG2 TMBIM4 SAP18 TBL2 TMPPE GLB1 CRHBP CAMK4 U2AF1 NHLRC4 SEC22C GJA4 MICAL2 LDB3 NELFCD TMEM233 FGFBP3 MAGEL2 VDR
RPLP1 SNAPC5 SMCO3 CFAP73 OTUD6B SPPL2C PDE9A TBCE S100A8 KRT8 FEM1C CPHXL NKIRAS1 CMTM3 PPT1 TRHR AFF3 PAMR1 SPON2 UCN3 TBX22 MALL SLC6A13 RAB17 SLC60A2
CLIC3 MAMSTR TGFBR2 ZNF575 AEBP1 NARS1 HOPX TTLL1 KCTD17 RGMB MARCO DHDDS ATP5MGL CALN1 JMJD8 CERS2 TUBB2A TM6SF2 AGTR2 APRT TMEM170A CTSB SLC9A8 VEPH1 SAT2
THUMPD3 PEX5L ZNF623 MNX1 H2AC1 THG1L LRIF1 DIPK1B VSX1 SLC15A4 TINF2 ZBTB1 EPB42 ACTR1A GNG4 OPN1MW3 HS1BP3 GDAP1L1 SYCE1 CORO7-PAM16 RASD1 TONSL FYTTD1 TBL3 PARP8
TUBB6 CTSO SLC29A1 PRKCSH SYT17 PELO TRPV1 OS9 GPR12 CATSPER4 GPHRA GUCY1A2 SRD5A3 PPP1R14C DEF6 RHOU SSX2IP SIX6 AKAP10 CGNL1 EDF1 DCLRE1A NHLRC2 DPP3 NCCRP1
EVA1B PIK3R1 SLC35H1 NEIL1 DDR2 ST6GALNAC2 SYNM SLC13A2 SLA2 SMAP2 PHF24 KCNIP3 OXCT2 ITIH6 GSG1 IL13 ATP1A2 SAMD11 TECTA LCN12 SOX10 HSF4 SLC25A22 MYCT1 BPNT1
UBAP1L RCL1 SOX5 SPICP3 C2CD4D TNFAIP3 MPV17 PLP2 DVL3 ABRACL FUOM FGF1 NADSYN1 A4GALT BCAS3 BDKRB2 TMEFF2 CHRNA4 ADRM1 EPHX3 EPSTI1 FGD3 ZC3H14 GUCY1A1 CLIC4
CALCA RNF212 PRSS48 RASEF SOAT1 ZMAT1 TMEM213 ENTHD1 PLAT GDF11 VWA2 TMT1B TMTC1 SLC5A10 NUP50 CPT1C ITM2C ELMOD1 ERC2 RNF41 CUL1 SEPTIN6 PDCD4 TPMT MANSC4
MOGAT2 YRDC PPP1R3F SAPCD1 TRPC4 KRT34 EGLN3 IER5L ZCCHC24 SPEF1 SLC29A4 COX10 H2AJ AHDC1 DCUN1D4 PI15 CDY2A NIPAL4 WWP2 LACTBL1 BAG3 KNG1 NFXL1 GPD1 EYA2
ADAP2 SLC6A9 TREML1 ANO3 FOXF2 PIR REG4 TRMU GALM CXCR6 TLX1 PTRH2 HFE DSN1 CHIA LMTK3 MED18 TPK1 DPP10 LMNTD2 EFNA2 SLC37A1 SMLR1 SLC23A3 PEX11G
SSR2 HSFY1 USP46 PEX10 RGS18 TCTN1 ASPDH PITHD1 SMARCA1 CFAP91 OR1J4 TUBG2 FSTL4 WNT5A NXPE2 RBBP6 SAP30BP RECQL5 EPHA10 RNF151 RPS2 IRAK1BP1 APOBEC4 GPR15LG REC8
GABRP ABCA8 QTRT2 PPP1R17 NANP A1BG NINL ACAN SEC61B DNAAF3 OR56A4 MUC13 MEIS3 PADI6 PPIL6 STIL KDM4B ZNF23 TEX22 GZMM CNKSR2 ZBTB25 OPTN FOXL1 SPACA3
KLRK1 MITD1 TBX1 POLD2 METRN CCER1 MINDY2 TMEM275 SIAH2 USB1 SPRTN ARRB1 SCG5 AP3M1 NEK9 PPFIA4 PRRT4 PICALM CAMK2N2 GJB3 F8 DIRAS1 TOMM40L CASP9 NFU1
VN1R4 S1PR2 GLOD4 MRM3 TMEM106C BBS4 AKAP5 SELENOK DAB2IP HOXB2 ELL3 TNFRSF8 TBX19 HOXC13 UBASH3B TIFAB AGA-DT COL6A2 STAT6 ACAA1 RND2 CASR RASAL3 GTSF1L ARHGEF39
CARD14 TFF2 HECTD4 SULT1A4 TM6SF1 MAN2A1 LMLN CHKB YDJC CYBB KHK RIPK3 HAPLN2 S1PR4 CCDC187 ALG8 MARVELD1 CSTPP1 PCSK5 TSSK1B PCDHAC1 NDUFV2 GABARAP OR6C76 DENND1C
SV2A OR51Q1 SNX8 ZP3 KRTAP27-1 EML6 JPT2 PCSK4 WIZ CDR2L CFAP61 IFT122 S100A14 GTPBP2 REEP5 SLC23A1 BOK SCTR VTN GPR17 PTGER1 RHBDF2 FGF9 CHCHD1 BEND5
MRAP MUC5AC CC2D1B CCDC142 MIURF EVC SLC30A6 CACNA1D PPP1R1B COG1 ATRAID FAM13A LNPEP CIDEA SHTN1 PHGDH P3H4 KMT5A NPRL3 GRB7 TEX46 TMEM175 GAK SUDS3 LIMK1
SULT1C4 NPC1L1 MCCC2 FOXB2 DCTD OLIG1 DEPTOR PRSS36 SMTNL1 INSIG2 KLHDC7B EGFL7 HMX2 CUBN PRPF3 PSTPIP1 NDEL1 VRK2 CEP131 YIPF1 CELA2A NKAPL UPB1 CD164L2 PDE4A
HDAC7 RAB37 OTOF AFDN AP1B1 HSPBP1 TPM3 MCRIP1 SPPL2A PACRGL RAG1 S100G KLHL41 PDZK1IP1 ALX1 ZNF251 SLC36A3 ALDH1A1 PTS PES1 BPIFA1 SLCO1C1 FGFRL1 CRYGN HTR2C
SRGAP1 CCDC69 DCST2 PSMB1 TMF1 TBP INSR CCL7 TMEM88 TACC3 SACK1G PGAP3 TJP3 LARS1 TRIM47 SMYD1 DAGLB ANKRD40CL PTAFR TTR AIDA NOL6 TRPV6 KLHL35 CHRNB4
HMGCL TNIK IL36RN MTMR6 NTRK3 TVP23A GORASP1 TTC21A PTPRCAP FMN2 PDE4C SLFN5 ALDH1L2 GNG13 DKK3 PAQR6 ALG12 DNAH9 NCF2 MFSD1 ZNF879 CFAP144 ACOT4 SORBS2 ANGPTL4
KRTAP3-3 OSBPL8 CIB4 IL9 ADGRG6 SUPT5H NOL9 ANXA5 FBXO21 FRMPD1 HELZ2 ONECUT2 PDE11A FOXA3 GRIP2 TRPM1 CRTAM CDH11 ENPP3 HTR5A FAM3A AKAP3 PACC1 TMEM140 WDR27
PLA2G4E TRIM7 IQSEC2 EVI2A HOXA6 SFTPA2 CAVIN1 LGI3 ARHGAP8 ODAPH ASCC2 SMARCB1 DPYSL2 FBXW10 SNCA SLAMF8 ANXA2 IL15 NETO1 TENM1 LMNA TGFB3 ARID3B GNL2 PRR15
PCCB LHX2 ORC4 MAP3K13 GATA4 ALG10B B3GALT2 PDE1A SGSM3 WDR54 IHO1 GBP4 SMIM26 MPEG1 SLC6A7 CCT6B KCNK15 PEX11A WDR93 BPIFA2 FSTL3 CHD1L TRAPPC5 PROP1 ERP44
HMGCS2 CCDC107 IMPG2 ACCSL RCCD1 NFASC ATPSCKMT CCM2 PTGS2 SORL1 INO80B GSTT4 CHRM1 CHRM4 BPIFB3 TBC1D21 LCN10 ATP6V1E2 PDE4B TPPP HEPHL1 BRCC3 ZNF526 H1-6 TFDP1
FANCF RBMXL1 PQBP1 TIMM17B CFAP46 CEL VEGFD TULP1 MAL2 OBP2B CHRND FAM3B EDIL3 PHLDB2 USH1G RPS9 KLF15 TRIM55 SERPINB2 SERTAD1 SSH3 MYH6 NR5A2 PCGF5 EHBP1
PRC1 OR11H7 GDPGP1 CIB1 SGPP2 PIGS SCN7A ATP6V1B1 ADAMTS1 POLR2F SMPD4 AFF2 DNAAF4 KCNK2 SEPTIN14 TLE2 ARHGEF15 LOXL1 C1QTNF5 MRTO4 UBR4 EMC1 MYB UBASH3A MRAP2
ADORA1 SNIP1 NAXD TMEM178B CYRIA HDAC4 AARSD1 ADAM32 HACD4 GYPE MRPS26 ST8SIA5 OR5AL1 KIF1C-AS1 UCK1 STAMBP STK31 WIF1 KLHDC1 PRIM1 SH2D7 MFSD8 ABHD18 TCIM STAT5B
OCSTAMP RBM7 BPGM RAC2 ASIC5 ZNF345 FANCC C4BPA H2BC1 NDUFA2 ITCH ENTPD2 PIPOX PTTG1IP EXTL2 SLC30A7 ARPIN-AP3S2 DDOST UCP2 SRGN SLC7A8 GKN1 NME2 SEC24D CD1D
RNF225 OR56B4 SLC25A10 PNOC DCBLD1 ISM1 EGFL6 FTL CHAMP1 VSIG10L SLC16A7 SCUBE1 CARD9 UHRF1 SLC1A2 NRM ZAR1 MYORG NOBOX PAM16 GPSM3 SLC38A6 TRMT5 TMEM89 RANBP3L
CPXM2 LENEP B9D2 KIRREL2 UBL4B SLC22A15 THAP7 TOP2A ARMC7 CD44 TXN2 LYZL4 PABPC3 MEP1B TBXT PRUNE2 POLR1F TBCA SLC5A6 PABPC1L2B ENO3 FGF23 GLIS2 CCL4L2 CDK1
NGB BSX SLC11A2 HSF2 LSM2 SV2C ATG16L2 FOXS1 RIPOR1 COL1A2 RAB1A ACSBG2 SEPTIN8 RPLP2 MYLIP URI1 SPINK9 MMACHC TGM2 PSD2 PNPLA6 MRPL58 JPH1 DPH7 PGAP1
GATA1 MMP2 LDOC1 HTR3B RIN3 HIVEP3 HAAO FOS OPTC VMP1 MAB21L1 VSIR MEX3A ANKRD52 GINS4 AGPAT1 ITGB8 GRK6 AMPH BRINP2 MYCBP2 DENND1B SPTBN2 MRPL41 NAPSA
